GABA-A receptor activity
Bos taurus, Gene Ontology annotations

Combining with the amino acid gamma-aminobutyric acid (GABA, 4-aminobutyrate) to initiate a change in cell activity. GABA-A receptors function as chloride channels.

Identifier: GO:0004890
Synonyms: ionotropic GABA receptor activity
Parent terms: is a GABA receptor activity
Aspect: molecular function
Evidence codes: IBA biological aspect of ancestor; IEA electronic annotation; ISS sequence or structural similarity

Genes annotated directly (6):
- GABRA1 (gamma-aminobutyric acid type A receptor subunit alpha1): contributes to, IBA | enables, IEA; ISS
- GABRA3 (gamma-aminobutyric acid type A receptor subunit alpha3): enables, IEA; ISS | contributes to, IBA
- GABRA5 (gamma-aminobutyric acid type A receptor subunit alpha5): contributes to, IBA | enables, IEA; ISS
- GABRG2 (gamma-aminobutyric acid type A receptor subunit gamma2): enables, IEA; ISS | contributes to, IBA
- GABRQ (gamma-aminobutyric acid type A receptor subunit theta): enables, IEA; IBA
- GABRR3 (gamma-aminobutyric acid type A receptor rho3 subunit): enables, IBA

Genes annotated directly: enables, IEA (4):
- GABRG3 (gamma-aminobutyric acid type A receptor subunit gamma3)
- GABRB3 (gamma-aminobutyric acid type A receptor subunit beta3)
- GABRE (gamma-aminobutyric acid type A receptor subunit epsilon)
- GABRD (gamma-aminobutyric acid type A receptor subunit delta)

Genes annotated directly: enables, IEA; ISS; IBA (4):
- GABRB1 (gamma-aminobutyric acid type A receptor subunit beta1)
- GABRB2 (gamma-aminobutyric acid type A receptor subunit beta2)
- GABRP (gamma-aminobutyric acid type A receptor subunit pi)
- GABRR2 (gamma-aminobutyric acid type A receptor subunit rho2)

Genes annotated directly: contributes to, IBA | enables, IEA (4):
GABRA2 GABRA4 GABRA6 GABRG1
